Organism: Homo sapiens
Source: Harmonizome dataset HMDB Metabolites of Enzymes
Set type: metabolite
Association: protein-metabolite associations by manual literature curation
Measurement: association by literature curation

Genes (34):
- APOA1 (apolipoprotein A1)
- APOA4 (apolipoprotein A4)
- APOA5 (apolipoprotein A5)
- APOB (apolipoprotein B)
- APOC3 (apolipoprotein C3)
- APOE (apolipoprotein E)
- CD36 (CD36 molecule (CD36 blood group))
- CEL (carboxyl ester lipase)
- CES1 (carboxylesterase 1)
- CETP (cholesteryl ester transfer protein)
- CPT1A (carnitine palmitoyltransferase 1A)
- CPT1B (carnitine palmitoyltransferase 1B)
- CPT2 (carnitine palmitoyltransferase 2)
- DGAT1 (diacylglycerol O-acyltransferase 1)
- DGAT2 (diacylglycerol O-acyltransferase 2)
- LIPA (lipase A, lysosomal acid type)
- LIPC (lipase C, hepatic type)
- LIPE (lipase E, hormone sensitive type)
- LIPF (lipase F, gastric type)
- LIPG (lipase G, endothelial type)
- LPL (lipoprotein lipase)
- MGLL (monoglyceride lipase)
- MOGAT1 (monoacylglycerol O-acyltransferase 1)
- MOGAT2 (monoacylglycerol O-acyltransferase 2)
- MOGAT3 (monoacylglycerol O-acyltransferase 3)
- MTTP (microsomal triglyceride transfer protein)
- P4HB (prolyl 4-hydroxylase subunit beta)
- PLB1 (phospholipase B1)
- PNLIP (pancreatic lipase)
- PNLIPRP1 (pancreatic lipase related protein 1)
- PNLIPRP2 (pancreatic lipase related protein 2 (gene/pseudogene))
- PNPLA3 (patatin like domain 3, 1-acylglycerol-3-phosphate O-acyltransferase)
- PNPLA4 (patatin like domain 4, phospholipase and triacylglycerol lipase)
- SLC27A1 (solute carrier family 27 member 1)

Set: TG(22:0/18:2(9Z,12Z)/20:2n6)
Link: http://www.hmdb.ca/metabolites/HMDB46643
